Organism: Mus musculus (genes given as human orthologs)
Source: Harmonizome dataset Allen Brain Atlas Adult Mouse Brain Tissue Gene Expression Profiles
Set type: tissue
Association: gene-tissue associations by differential expression of gene across tissues
Measurement: gene expression by in situ hybridization

High expression (390):
SQSTM1, SIGLEC1, TMEM169, ST13, CC2D1B, TIMM17A, RXFP4, VAMP8, PTGER1, CHRAC1, FAM161A, KCNJ13, CFAP96, UPP1, MTUS2, TCAF2, MMP2, BPIFC, ZKSCAN2, DNAJC18, NUPR2, LPCAT2, GARS1, H2AZ1, COL4A6,
NCR1, MYO5C, SLAIN1, SMYD4, ASB12, PHPT1, RGP1, TKTL1, NDUFB3, C3orf62, FRMPD1, FANCM, ACAA2, AHCYL1, MISO1, AP1M1, ACO2, PDLIM4, CDNF, BRS3, NAALAD2, TRPV4, SCRN2, UBQLN1, RASIP1,
MRPL34, LOC100129361, KRT5, CNOT2, SMIM19, NAT2, PKN3, TSEN54, CETN2, ZNF597, MVB12B, TAS2R46, MGMT, SSRP1, TSPO, NRL, NDRG1, TMEM232, JMJD6, TBCB, NIBAN2, TMEM101, EIF1AY, BMPR1A, ITGA9,
OSM, EXOC3L1, ITSN1, EIF3E, LGALS3BP, MECR, TAX1BP1, OTOP2, S1PR2, ERCC3, MIGA1, ARHGAP10, VDAC1, CEP70, NFAT5, SFRP1, PREP, EIF2A, XPA, PRSS58, IDO1, ENPP2, ACACB, SAXO6, SLCO1B3,
ZFAND1, DMAP1, OR6B1, NOL8, SLC9A1, TMEM237, STEAP1, ESS2, ACOX2, CCN5, GHITM, CPEB3, C8orf82, STRA6, ZBTB18, MMS19, THNSL1, CCT7, PRXL2A, GSC, TTC9, RUVBL2, NFASC, FOLR1, LIAT1,
ASXL2, CXXC4, ELOA, EPAS1, C9orf50, GAS2, WDTC1, HMGCL, MXRA8, ADAM32, TRPM3, FBN1, NAT9, CST9L, BABAM1, TOMM34, FERMT3, CNTD1, C5AR1, ACTL7A, EPHA10, TGFBRAP1, RPL4, STK39, NEK4,
MPC2, SLC60A2, NDP, CLDN14, ZNF383, VARS2, TRIM71, TEKT5, TRIM60, OTX2, ITFG1, SHC4, MVB12A, NCS1, DUSP28, STARD13, HEPACAM2, IMPG2, ZZZ3, HSD17B7, DRAM2, IL6, NFYC, TSG101, NGDN,
PAX8, KCNJ10, INTS1, HOXA5, RCBTB1, FKBP14, PCDHB5, CCDC174, THEM6, ZNF212, KMT2B, FGFR2, EIF5B, PTGFR, LRIG2, PYROXD1, ACRBP, BCL2A1, OLFML3, EPC1, LAPTM4A, SKP1, ITPR2, UBTD1, RNASE11,
GOLGA1, MFAP4, LOC81691, ATP5PO, SCX, LIF, PRRG3, INTS6L, PPIB, CYP2C8, NIPAL1, NABP1, RPP14, TCN2, ECRG4, ALPL, ABCC1, POLM, MED31, NAF1, STPG3, PATE2, PITRM1, DLX3, OTOA,
ELMOD2, EML4, ACKR4, FBXO31, TCAP, ERI2, RANBP10, COL9A3, SLC4A5, DAZ2, ZNF764, CLDN2, DPPA5, NPB, FMO5, PPP2R1A, GART, HSP90AB1, FRMD5, TEN1, ABCA5, PHF24, TOR1AIP1, PREB, FGFR1,
SPIRE2, FKBP7, CTSB, OCEL1, UFM1, GLS2, NDUFA10, ACADSB, CCDC42, BCL2L15, NMUR1, OSBPL7, TTC33, UBL3, JMY, IRAK1BP1, COX11, MAP7D1, DOK1, GPR119, MRPS10, FAF1, OR51S1, SELENOP, GP1BA,
KCNJ11, ACSS2, CORO6, CDC42BPG, DELE1, MIDEAS, INKA1, UBE2R2, FBXO5, OLIG2, APOOL, NECTIN4, SLC22A8, CCDC126, KDM3B, HEPH, KIAA1191, TMEM65, CARNS1, CABLES2, SMC1A, ACTA1, MTA3, PLD1, INSR,
TMEM242, RTEL1, LSP1, ADAMTS1, NAP1L2, SSPOP, FAM120A, SHLD2, PRR32, USH1C, CBLIF, LPAR3, CAMK2G, TRPM2, RNF126, GEN1, TRAF3IP3, CACNG2, GLUD1, RIBC1, UQCR11, ABCA4, CHGA, CMC1, CTSK,
KLHDC7A, MRTO4, PIPOX, RNF157, KIF3B, BCKDHB, MTHFD1L, HMGXB4, FCMR, TBATA, DEF6, OR52J3, SALL4, RALGAPA1, ECSCR, SLC35G1, PTRHD1, PROX2, CALHM4, DYNC1I1, HIBCH, NR1D2, NCBP1, CFAP263, LMO4,
EFEMP1, KANK2, FSTL3, TMEM26, CTLA4, KLHL40, ABCC10, TDP2, EAF1, SMCR8, GPR18, ABTB2, TULP1, TBC1D9, ACBD6, IWS1, PRICKLE3, ASXL1, XKR8, MSX1, CALML4, WTAP, WDR59, CCR9, MFSD2B,
CROT, RNF213, MMP14, GLIS2, BATF, CHCHD6, SLC25A5, CREB3L1, KLF12, RNASET2, HOXC4, FUT9, CCDC85B, CHCHD7, CFAP69

Low expression (339):
GPR4, DMRTA1, CRYL1, CYB5R4, ZIC4, BAIAP2L2, NEK7, EHF, EFNA2, ANKRD44, PRKG2, RPL3L, EXOC6, SELENOK, SETBP1, PRSS45P, CXorf66, DAPK2, TBX6, TAF12, SLC44A5, ARID1B, SLCO1A2, C11orf91, CNPY4,
TGFBR1, TRIP13, GPR142, RHAG, TBPL2, DSG4, ADORA3, EPHA7, SLC6A3, PCSK1, CYP7B1, TMEM79, PRKCA, PDIA2, GNG4, P4HA1, LRRC3B, IKZF4, POPDC1, FBXW4, NEDD8, VAMP5, FERRY3, CNKSR2, TAF7L,
SLC12A7, PRR12, PXK, PUM1, STEEP1, CAPN10, NLRP9, CRIM1, DAPK1, OSGEP, DGKG, PRSS50, CD300C, MYOCD, PDE3B, PPEF2, FOXF2, ABL2, TRAIP, ATP11B, VAMP4, BCAT2, CBFA2T3, CNMD, STXBP2,
PDILT, MTTP, UTS2B, RNASE2, ATG13, CFI, MICU2, SH3GL3, VAX1, ADAMTS15, MICAL1, DAB1, USP4, MBD6, MN1, ARID3B, FANCB, TPH2, SAG, TNFSF15, CALML5, OR13C8, FTSJ3, OVGP1, NIPAL2,
EEF1B2, C19orf44, SCN2A, PTGS2, UTP15, PNRC2, SH3YL1, WIZ, FOXA3, GNAO1, LHFPL1, LCN12, PIK3C2G, IFT38, PRKX, POU5F1, TECTA, MANSC1, EIF2B2, WWP2, NOB1, CYP17A1, TNFSF18, GHRHR, OPN1LW,
CYB561D1, RRAS, C9orf43, SPINK1, DYM, SPATA24, GRIP1, SCML4, CHODL, HDDC3, LLGL2, ZNF286A, MAS1, CIAO2A, KIF18A, CRY2, MAGEB16, UBE2K, TRPS1, IFT56, GMEB1, PTGER2, GNAT2, SRPK3, CRLS1,
IRF7, MAGOHB, RNASE13, CTH, ATOH8, C14orf180, DHFR, ADAMTS18, ENC1, PTX3, CRIP1, EFCAB11, SLC6A6, LARS2, FBXL7, IL22RA1, CDK20, HERC1, PCDH18, TRPM6, PTRH2, SLC25A43, PNISR, IL1RAPL1, NUPR1,
MRPL35, GATA5, ZMYND8, VPS33A, CSF3R, CCDC17, ERC2, TXNDC11, LRRC10, MIS12, STX5, LRFN3, OAF, PLOD2, XYLT2, RBBP9, ADGRF1, NINJ2, CAV3, CLEC4M, SERPINA11, ALX4, GOT1L1, RYBP, EXOSC7,
RETREG2, LRRC19, FLRT3, MRGPRE, GPR83, DUSP23, NXPH2, CCSAP, CDPF1, ERO1A, LTK, SAR1A, CYC1, WT1, TSGA13, RAB11FIP4, BTN2A2, ASF1A, OR11H6, SNAI3, GPS1, PNMA2, FXR2, CCER1, TMEM161B,
CD68, FOXD4, CD247, GHRL, ATXN7L1, CHD1L, GJB4, CPA3, ESYT3, SOX6, LIMA1, SLTM, BEX4, TIPE3, PGAP1, HSD17B6, BBX, PEX11A, SLC18A2, KBTBD4, SAYSD1, OPLAH, HELT, VANGL1, GP1BB,
NELL2, AKR1B10, FOXJ2, COMMD10, TMEM40, SENP2, VIPR2, PROKR1, COMMD1, TNFSF4, MTIF2, TMEM183A, SLC33A2, ADH4, TFAP2C, SRSF3, EIF2S1, TPGS2, FAM76A, MATN4, TOLLIP, PCBP4, EXOC3, CST6, PHF13,
IL13RA1, BBS1, LEFTY2, STX11, MACROH2A1, NOTO, KCNB2, PRRC2B, AP3B1, CHST10, CST11, LIPH, SLC9B1, TMEM179B, FBXO25, RTN1, MGAT4A, FGF3, DNTT, WIF1, RNF111, ENOX1, PCCA, NFYB, RASAL1,
MYO9B, MFAP3, SPATS1, ARMC10, CRAT, OR8D4, OR6N1, ING2, LRRTM1, BANF2, DCTN4, ADAM10, MYG1, PPRC1, CERCAM, UPF3B, KITLG, SPPL2C, GRIN2D, SEMA4A, CHMP1B, GABRA4, TEKT3, NPC1L1, RBM12B,
OTX1, NCOA5, CASP2, BACE2, MOB3A, PGR, CNOT6L, SHC1, SOX2, CORT, FAM120C, MPZL1, AMELY, KCNJ2

Gene set: superficial stratum of r6Ve
